Gene list: protein localization to nucleus
Species: Homo sapiens
Database: Harmonizome dataset GO Biological Process Annotations 2025
Description: A process in which a protein is transported to, or maintained in, a location within the nucleus. (Gene Ontology, GO_0034504)
Link: http://amigo.geneontology.org/amigo/term/GO:0034504
Set type: biological process
Association: gene-biological process associations from curated gene annotations
Measurement: association by literature curation

Genes (128):
TSC2, MSX1, LMNB1, MDM2, IPO11, SEC13, TPR, WRN, TAF3, GBP2, PRICKLE1, IPO7, IPO9, NPM1, FYRD1, NUP214, DVL1, NUAK2, NOP53, STAT3, AKIRIN2, ARL2, NUP85, PML, NOL8,
CALR, ZBTB7A, STK4, PTTG1IP, IPO4, TOR1A, NUP188, IPO13, POM121C, PINX1, POM121L2, FAM53B, COL1A1, YWHAE, CHCHD10, HIKESHI, LMNA, SUPT7L, KPNA3, MORC3, TOR1B, TOPORS, RPF2, HNRNPU, PLK1,
SIRT6, NUP98, KPNA6, RRP7A, SIX1, MAP4K5, TNPO2, NUP107, MMP12, RANBP17, CSE1L, POM121, APPL2, PIKFYVE, RAN, NUP50, TMEM201, CTDNEP1, KPNA1, RRS1, HHEX, KPNA2, PGR, TERT, NUP153,
DCLK2, UTP25, EIF4ENIF1, TAF8, ADAR, E2F3, BBS4, SYK, IPO5, IPO8, APPL1, NUP93, ABCA7, KPNA4, CDKN2A, XPA, NPAP1, RAP1GDS1, RPAIN, STK24, NUTF2, DCLK1, ZNF200, NUP88, HEATR1,
BCL3, ARL2BP, SKP1, KPNA7, PHB2, FAM53C, TOR1AIP2, SIX4, INTS13, NUP62, RANBP6, KPNA5, NUP155, NUP133, TNPO3, LMNB2, KPNB1, FAM53A, PAF1, TNPO1, SPRN, CNEP1R1, DCLK3, TOR1AIP1, AKT1,
RPL11, HEATR3, PPP1R10
